Organism: Rattus norvegicus
Source: Reactome, Enrichment Map gene sets
Note: members projected from human orthologs

Genes (2):
- Mat1a (methionine adenosyltransferase 1A)
- Scly (selenocysteine lyase)

Pathway: Metabolism of ingested SeMet, Sec, MeSec into H2Se
Identifier: R-RNO-2408508.1
